# negative regulation of receptor signaling pathway via JAK-STAT

Organism: Rattus norvegicus
Source: Gene Ontology annotations
Aspect: biological process
Evidence codes: IBA biological aspect of ancestor; IDA direct assay; IEA electronic annotation; IMP mutant phenotype; ISO sequence orthology

Any process that stops, prevents, or reduces the frequency, rate or extent of a receptor signaling pathway via JAK-STAT.

Genes annotated directly (9):
- Adipor1 (adiponectin receptor 1): involved in, IEA; ISO
- Hmga2 (high mobility group AT-hook 2): involved in, IDA PMID:11390395
- Mir146a (microRNA 146a): acts upstream of, ISO
- Pias1 (protein inhibitor of activated STAT, 1): involved in, IBA; IEA; ISO
- Ptprc (protein tyrosine phosphatase, receptor type, C): involved in, IEA; ISO
- Socs1 (suppressor of cytokine signaling 1): acts upstream of or within, ISO | involved in, IBA; ISO
- Socs2 (suppressor of cytokine signaling 2): acts upstream of or within, ISO | involved in, IBA
- Socs3 (suppressor of cytokine signaling 3): involved in, IBA; ISO
- Tbx1 (T-box transcription factor 1): involved in, IMP PMID:31982878

Genes annotated directly: acts upstream of or within, ISO (5):
- Cav1 (caveolin 1)
- Ptprd (protein tyrosine phosphatase, receptor type, D)
- Dab1 (DAB adaptor protein 1)
- Sac3d1 (SAC3 domain containing 1)
- Neurod1 (neuronal differentiation 1)

Genes annotated directly: involved in, IBA (5):
Cish, Pias2, Pias3, Pias4, Ptpn2

Genes annotated directly: involved in, ISO (10):
Gbp7, Vhl, Mir9-1, Leprot, Bcl3, Hgs, Mir9-3, Nf2, Sh2b3, Mir9-2

Identifier: GO:0046426
Synonyms: down regulation of JAK-STAT cascade; down-regulation of JAK-STAT cascade; downregulation of JAK-STAT cascade
Parent terms: is a regulation of receptor signaling pathway via JAK-STAT; is a negative regulation of receptor signaling pathway via STAT
Regulates: negatively regulates cell surface receptor signaling pathway via JAK-STAT
Child terms with annotated genes: negative regulation of tyrosine phosphorylation of STAT protein (1)
